EVPL (Homo sapiens): relations recorded in curated interaction databases

EVPL interacts with AATF (BioGRID) [PMID 35271311]; ACAD9 (IntAct/BioGRID) [PMID 28514442, 33961781]; ACIN1 (BioGRID) [PMID 22939629]; AGPAT1 (BioGRID) [PMID 33961781]; BBOX1 (BioGRID) [PMID 33961781]; BMI1 (IntAct/BioGRID) [PMID 34316702]; BPHL (BioGRID) [PMID 33961781]; C18orf21 (BioGRID) [PMID 33961781]; C1orf35 (BioGRID) [PMID 33961781]; CCNYL1 (IntAct/BioGRID) [PMID 28514442, 33961781]; CCR1 (BioGRID) [PMID 33961781]; CDA (BioGRID) [PMID 26344197]; CDH1 (BioGRID) [PMID 25468996]; CDK15 (IntAct/BioGRID) [PMID 28514442, 33961781]; CERS3 (BioGRID) [PMID 33961781]; CFTR (IntAct) [PMID 31324722]; CORO1C (IntAct/BioGRID) [PMID 30021884]; CSTA (HPRD) [PMID 8999895]; CUL3 (BioGRID) [PMID 35563538]; DDX19B (IntAct/BioGRID) [PMID 26186194, 28514442]; DOT1L (BioGRID) [PMID 35850772]; DROSHA (BioGRID) [PMID 26344197]; DSP (BioGRID/HPRD) [PMID 8999895, 22939629]; DYRK1A (BioGRID) [PMID 30979931]; EBF2 (BioGRID) [PMID 33961781].
EVPL interacts with ERCC3 (BioGRID) [PMID 33961781]; FAM227B (BioGRID) [PMID 33961781]; FANCD2 (BioGRID) [PMID 31180492]; FCF1 (IntAct/BioGRID) [PMID 28514442, 33961781]; FNDC1 (BioGRID) [PMID 33961781]; FNDC5 (BioGRID) [PMID 33961781]; FRMD1 (IntAct/BioGRID) [PMID 28514442, 33961781]; GABPA (BioGRID) [PMID 33961781]; GOT1 (BioGRID) [PMID 33961781]; HCN1 (BioGRID) [PMID 33961781]; HSF2 (BioGRID) [PMID 33961781]; ITGA9 (IntAct/BioGRID) [PMID 28514442, 33961781]; IVL (HPRD) [PMID 8999895]; KLHL11 (BioGRID) [PMID 33961781]; KRT1 (HPRD) [PMID 8999895]; KRT10 (HPRD) [PMID 8999895]; KRT14 (BioGRID) [PMID 22939629]; KRT2 (HPRD) [PMID 8999895]; KRT5 (HPRD) [PMID 8999895]; LORICRIN (HPRD) [PMID 8999895]; LOXL2 (BioGRID) [PMID 31409639]; LRRC10 (BioGRID) [PMID 33961781]; MBNL1 (BioGRID) [PMID 33961781]; MRM1 (BioGRID) [PMID 33961781]; MS4A6E (BioGRID) [PMID 33961781].
EVPL interacts with NADK2 (BioGRID) [PMID 35831314]; NKAIN3 (BioGRID) [PMID 33961781]; OR2A4 (BioGRID) [PMID 33961781]; P2RX6 (BioGRID) [PMID 33961781]; P4HA1 (BioGRID) [PMID 26344197]; PC (BioGRID) [PMID 35831314]; PDE4DIP (IntAct/BioGRID) [PMID 28514442, 33961781]; PHF11 (BioGRID) [PMID 33961781]; PHF8 (BioGRID) [PMID 33961781]; PI3 (HPRD) [PMID 8999895]; PI4KA (IntAct/BioGRID) [PMID 28514442]; PIGT (BioGRID) [PMID 33961781]; PINK1 (BioGRID) [PMID 33961781]; PLEKHA5 (IntAct/BioGRID) [PMID 20936779]; POGLUT1 (BioGRID) [PMID 35831314]; PPL (BioGRID/HPRD) [PMID 9412476, 12432088]; PPP2R2B (BioGRID) [PMID 33961781]; PRXL2A (BioGRID) [PMID 33961781]; PSORS1C2 (HPRD) [PMID 8999895]; PTDSS1 (BioGRID) [PMID 33961781]; RBM24 (IntAct/BioGRID) [PMID 26186194, 28514442, 33961781]; RIPPLY3 (BioGRID) [PMID 33961781]; RNF115 (BioGRID) [PMID 33961781]; RNF123 (BioGRID) [PMID 29676528]; RPL27 (BioGRID) [PMID 22939629].
EVPL interacts with RPTOR (BioGRID) [PMID 25940091]; SARAF (BioGRID) [PMID 33961781]; SGF29 (BioGRID) [PMID 33961781]; SLC25A17 (BioGRID) [PMID 22939629]; SLC25A6 (BioGRID) [PMID 33961781]; SLC37A4 (BioGRID) [PMID 33961781]; SOX2 (BioGRID) [PMID 34732716]; SPRR2A (HPRD) [PMID 8999895]; SPRR3 (HPRD) [PMID 8999895]; SRRT (BioGRID) [PMID 33961781]; SSBP2 (BioGRID) [PMID 33961781]; SSUH2 (BioGRID) [PMID 33961781]; ST6GALNAC6 (BioGRID) [PMID 33961781]; ST7 (BioGRID) [PMID 33961781]; STK11 (BioGRID) [PMID 33961781]; STX17 (BioGRID) [PMID 33961781]; STYXL1 (BioGRID) [PMID 28675297]; SUSD3 (IntAct/BioGRID) [PMID 26186194, 28514442, 33961781]; TBC1D22B (IntAct/BioGRID) [PMID 28514442, 33961781]; TEFM (BioGRID) [PMID 33961781]; TIFAB (IntAct) [PMID 32101751]; TSNAX (IntAct/BioGRID) [PMID 26496610]; UGT1A10 (BioGRID) [PMID 26186194]; UPK1A (BioGRID) [PMID 33961781]; ZC3HC1 (BioGRID) [PMID 33961781].
EVPL interacts with ZSCAN12 (IntAct/BioGRID) [PMID 28514442, 33961781]; ZSCAN20 (IntAct/BioGRID) [PMID 26186194, 28514442, 33961781].